# TNFSF10

Organism: Homo sapiens
Source: Harmonizome dataset Pathway Commons Protein-Protein Interactions
Set type: interacting protein
Association: protein-protein associations from low-throughput or high-throughput protein-protein interaction data
Measurement: association by data aggregation

tumor necrosis factor (ligand) superfamily, member 10. The protein encoded by this gene is a cytokine that belongs to the tumor necrosis factor (TNF) ligand family. This protein preferentially induces apoptosis in transformed and tumor cells, but does not appear to kill normal cells although it is expressed at a significant level in most normal tissues. This protein binds to several members of TNF receptor superfamily including TNFRSF10A/TRAILR1, TNFRSF10B/TRAILR2, TNFRSF10C/TRAILR3, TNFRSF10D/TRAILR4, and possibly also to TNFRSF11B/OPG. The activity of this protein may be modulated by binding to the decoy receptors TNFRSF10C/TRAILR3, TNFRSF10D/TRAILR4, and TNFRSF11B/OPG that cannot induce apoptosis. The binding of this protein to its receptors has been shown to trigger the activation of MAPK8/JNK, caspase 8, and caspase 3. Alternatively spliced transcript variants encoding different isoforms have been found for this gene. [provided by RefSeq, Jul 2010] (NCBI Entrez Gene Database, 8743)

Genes (33):
ACP5, CASP10, CASP3, CASP8, CFLAR, CHUK, CUL3, FADD, IER3, IKBKB, IKBKG, MAP3K1, MAPK1, MAPK3, ONECUT1, OTUD7B, PIK3CA, PIK3CB, PIK3R1, RBM48, RIPK1, SMPD1, SOCS3, SQSTM1, TAF1,
TNFAIP3, TNFRSF10A, TNFRSF10B, TNFRSF10C, TNFRSF10D, TNFRSF11B, TRAF2, ZDHHC17

Link: http://www.ncbi.nlm.nih.gov/gene/8743
